microRNA set: entry into host cell by a symbiont-containing vacuole (GO:0085017)
Species: Homo sapiens
Database: miEAA, GO Annotations indirect mature

microRNAs (8):
hsa-miR-142-3p hsa-miR-192-5p hsa-miR-196a-5p hsa-miR-215-5p hsa-miR-218-5p hsa-miR-32-5p hsa-miR-548c-3p hsa-miR-92b-3p
